glpR iModulon
Salmonella enterica Typhimurium LT2, iModulonDB, dataset core

Regulator: glpR
Category: Uncharacterized
Overlap with the known regulon: precision 100%, recall 100%
Method: independent component analysis of an RNA expression compendium
Expression variance explained: 0.72%

Member genes:
- glpQ (STM2282): periplasmic glycerophosphodiester phosphodiesterase [Cell wall/membrane/envelope biogenesis]
- glpT (STM2283): MFS family, sn-glycerol-3-phosphate transport protein [Carbohydrate transport and metabolism]
- glpA (STM2284): sn-glycerol-3-phosphate dehydrogenase (anaerobic), large subunit [Energy production and conversion]
- glpB (STM2285): sn-glycerol-3-phosphate dehydrogenase (anaerobic), membrane anchor subunit [Energy production and conversion]
- glpC (STM2286): sn-glycerol-3-phosphate dehydrogenase (anaerobic), K-small subunit [Energy production and conversion]
- glpD (STM3526): sn-glycerol-3-phosphate dehydrogenase [Energy production and conversion]
- glpX (STM4085): unknown function in glycerol metabolism [Carbohydrate transport and metabolism]
- glpK (STM4086): glycerol kinase [Nucleotide transport and metabolism]
- glpF (STM4087): glycerol diffusion MIP channel [Intracellular trafficking, secretion, and vesicular transport]
